DBN1
Homo sapiens, miEAA, miRTarBase mature

microRNAs (59):
hsa-miR-1-3p, hsa-miR-10a-3p, hsa-miR-1304-3p, hsa-miR-137-3p, hsa-miR-1468-3p, hsa-miR-149-5p, hsa-miR-155-5p, hsa-miR-186-5p, hsa-miR-18a-3p, hsa-miR-1914-5p, hsa-miR-19a-3p, hsa-miR-19b-3p, hsa-miR-222-3p, hsa-miR-3125, hsa-miR-3136-5p, hsa-miR-3914, hsa-miR-3916, hsa-miR-4282, hsa-miR-4307, hsa-miR-4439, hsa-miR-4476, hsa-miR-4513, hsa-miR-4533, hsa-miR-4536-3p, hsa-miR-4659a-5p,
hsa-miR-4659b-5p, hsa-miR-4675, hsa-miR-4676-5p, hsa-miR-4679, hsa-miR-4716-5p, hsa-miR-4729, hsa-miR-4776-3p, hsa-miR-483-3p, hsa-miR-517a-3p, hsa-miR-517b-3p, hsa-miR-517c-3p, hsa-miR-5193, hsa-miR-5195-5p, hsa-miR-548aj-5p, hsa-miR-548ao-5p, hsa-miR-548aw, hsa-miR-548ax, hsa-miR-548f-5p, hsa-miR-548g-5p, hsa-miR-548x-5p, hsa-miR-5585-5p, hsa-miR-5590-5p, hsa-miR-575, hsa-miR-583, hsa-miR-615-3p,
hsa-miR-653-3p, hsa-miR-660-3p, hsa-miR-6855-3p, hsa-miR-6857-3p, hsa-miR-6859-5p, hsa-miR-6876-5p, hsa-miR-8070, hsa-miR-877-3p, hsa-miR-943
